Hepatic cell, Liver
Homo sapiens, CellMarker 2.0

Papers: High-Fidelity Drug-Induced Liver Injury Screen Using Human Pluripotent Stem Cell-Derived Organoids. Gastroenterology 2020 (PMID 33039464)
Tissue: Liver
Condition: normal

Marker genes (10):
- HP (haptoglobin): experiment (PMID 33039464)
- PCK1 (phosphoenolpyruvate carboxykinase 1): experiment (PMID 33039464)
- APOE (apolipoprotein E): experiment (PMID 33039464)
- TF (transferrin): experiment (PMID 33039464)
- CYP2E1 (cytochrome P450 family 2 subfamily E member 1): experiment (PMID 33039464)
- APOB (apolipoprotein B): experiment (PMID 33039464)
- ALB (albumin): experiment (PMID 33039464)
- ASS1 (argininosuccinate synthase 1): experiment (PMID 33039464)
- ASGR1 (asialoglycoprotein receptor 1): experiment (PMID 33039464)
- CYP3A1: experiment (PMID 33039464)
